# urate catabolic process

Organism: Dictyostelium discoideum
Source: Gene Ontology annotations
Aspect: biological process
Evidence codes: IBA biological aspect of ancestor; IEA electronic annotation

The chemical reactions and pathways resulting in the breakdown of urate, the anion of uric acid, 2,6,8-trioxypurine.

Genes annotated directly (1):
- uox (urate oxidase): involved in, IBA; IEA

Identifier: GO:0019628
Synonyms: urate breakdown; urate catabolism; urate degradation; uric acid catabolic process
Parent terms: is a small molecule catabolic process; is a urate metabolic process; is a purine-containing compound catabolic process
